# MP_ABNORMAL_DISTORTION_PRODUCT_OTOACOUSTIC_EMISSION_AMPLITUDE

Organism: Mus musculus
Source: MSigDB 2026.2.Mm, Mammalian Phenotype Ontology

anomaly in the size (height or maximum displacement) or shape of the sound wave produced by the cochlea in response to stimulation with 2 simultaneous tones of different frequencies

Members (10):
- Ercc6 (excision repair cross-complementing rodent repair deficiency, complementation group 6)
- Ceacam16 (CEA cell adhesion molecule 16)
- Tshr (thyroid stimulating hormone receptor)
- Ercc8 (excision repaiross-complementing rodent repair deficiency, complementation group 8)
- Ror1 (receptor tyrosine kinase-like orphan receptor 1)
- Tubb4b (tubulin, beta 4B class IVB)
- Fscn2 (fascin actin-bundling protein 2)
- Atp2b2 (ATPase, Ca++ transporting, plasma membrane 2)
- Tecta (tectorin alpha)
- Psap (prosaposin)

Exact source: MP:0014408
